# Cyclin dependent kinase like family (CDKL)

Organism: Homo sapiens
Source: HGNC gene groups

CDK-like proteins cluster together in a separate branch from the CDK family close to MAP kinases and GSK3 kinases. References: PMID:19884882.

Members (5):
- CDKL3 (cyclin dependent kinase like 3)
- CDKL5 (cyclin dependent kinase like 5)
- CDKL4 (cyclin dependent kinase like 4)
- CDKL1 (cyclin dependent kinase like 1)
- CDKL2 (cyclin dependent kinase like 2)

Identifier: HGNC group 3786
Parent terms: subgroup of CMGC kinase families
